Organism: Homo sapiens
Source: miEAA, NPInter mature

microRNAs (33):
- hsa-miR-16-2-3p
- hsa-miR-19a-3p
- hsa-miR-625-3p
- hsa-miR-331-3p
- hsa-miR-1275
- hsa-miR-130a-3p
- hsa-miR-19b-1-5p
- hsa-miR-454-3p
- hsa-miR-652-3p
- hsa-miR-376b-3p
- hsa-miR-377-3p
- hsa-miR-130b-3p
- hsa-miR-199b-3p
- hsa-miR-3129-5p
- hsa-miR-199a-3p
- hsa-miR-760
- hsa-miR-4295
- hsa-miR-301b-3p
- hsa-miR-3666
- hsa-miR-376c-3p
- hsa-miR-376a-3p
- hsa-miR-1305
- hsa-miR-329-3p
- hsa-miR-542-3p
- hsa-miR-603
- hsa-miR-338-3p
- hsa-miR-3127-5p
- hsa-miR-3928-3p
- hsa-miR-195-3p
- hsa-miR-362-3p
- hsa-miR-301a-3p
- hsa-miR-335-3p
- hsa-miR-1277-3p

microRNA set: VPS37B
